# Klippel-Feil syndrome 3

Organism: Rattus norvegicus
Source: Alliance of Genome Resources disease annotations
Evidence codes: IEA electronic annotation

A Klippel-Feil syndrome that has material basis in heterozygous mutation in the GDF3 gene on chromosome 12p13.

Associated genes (1):
- Gdf3 (growth differentiation factor 3): implicated via orthology, IEA based on GDF3 (Hsa)

Identifier: DOID:0080591
Synonyms: KFS3; Klippel-Feil syndrome 3, autosomal dominant
Parent terms: is a autosomal dominant disease; is a Klippel-Feil syndrome
